Organism: Homo sapiens
Source: ChEA3 tissue library, ovary
Content: genes co-expressed with the factor in samples of this tissue

Co-expressed genes (300):
AC005042.1, AC006335.10, AC006335.6, AC006366.3, AC006445.1, AC006499.9, AC007274.2, AC007322.1, AC007322.3, AC007322.5, AC007322.7, AC007742.3, AC007967.2, AC007967.3, AC007967.4, AC008622.1, AC008641.1, AC009491.2, AC009947.2, AC009947.5, AC010086.1, AC010086.5, AC010141.1, AC010141.4, AC010141.6,
AC010141.8, AC010154.2, AC011380.1, AC012363.1, AC015818.6, AC016734.1, AC016991.1, AC018902.1, AC022210.1, AC023274.4, AC026449.1, AC055866.1, AC063956.1, AC063956.2, AC069499.1, AC073130.2, AC091304.1, AC098784.1, AC104581.1, AC105009.1, AL049872.1, AL135842.1, AL138751.1, AL158839.1, AL162426.1,
AL356135.1, AP001888.1, ARL2BPP10, BPY2DP, CASKP1, CDY1, CDY10P, CDY11P, CDY12P, CDY13P, CDY14P, CDY15P, CDY17P, CDY18P, CDY19P, CDY1B, CDY20P, CDY22P, CDY23P, CDY2B, CDY5P, CDY6P, CDY7P, CDY8P, CDY9P,
CLUHP2, CT476828.1, CT476828.10, CT476828.12, CT476828.13, CT476828.14, CT476828.15, CT476828.16, CT476828.17, CT476828.18, CT476828.19, CT476828.2, CT476828.23, CT476828.24, CT476828.25, CT476828.3, CT476828.4, CT476828.6, CT476828.7, CT476828.8, CT476828.9, CTB-147N14.7, CTD-2031P19.4, DNAJC19P2, DUX4L1,
DUX4L12, DUX4L2, DUX4L3, DBET, DUX4L5, DUX4L6, FAM197Y1P, GAPDHP17, GPM6BP1, GPM6BP2, GPR143YP, GS1-388B5.8, GU182339.6, GU182343.5, GU182354.3, GU182354.5, GU182358.3, HSFY4P, HSFY5P, HSFY6P, HSFY7P, HSFY8P, IGHD1-1, IGHD1-14, IGHD1-20,
IGHD1-26, IGHD1-7, IGHD1OR15-1A, IGHD1OR15-1B, IGHD2-21, IGHD4-11, IGHD4-17, IGHD4-23, IGHD4-4, IGHD4OR15-4A, IGHD4OR15-4B, IGHD5-12, IGHD5-18, IGHD5-24, IGHD5-5, IGHD5OR15-5A, IGHD5OR15-5B, IGHD6-13, IGHD6-19, IGHD6-25, IGHD6-6, IGHD7-27, IGHVII-67-1, IGHVIII-22-2, MED14P1,
MTCYBP2, MTND1P1, MTND2P3, MTND6P1, NEFLP1, OFD1P10Y, OFD1P11Y, OFD1P12Y, OFD1P13Y, OFD1P16Y, OFD1P18Y, OFD1P1Y, OFD1P3Y, OFD1P4Y, OFD1P7Y, OFD1P8Y, OFD1P9Y, PNPLA4P1, PRY, PRY2, PRYP2, PRYP4, PRYP5, PRYP6, RAB9AP2,
RAB9AP5, RBMY1A1, RBMY1A3P, RBMY1B, RBMY1D, RBMY1E, RBMY1KP, RBMY2AP, RBMY2BP, RBMY2CP, RBMY2DP, RBMY2EP, RBMY2GP, RBMY2HP, RBMY2JP, RBMY2KP, RBMY2NP, RBMY2OP, RBMY2QP, RBMY2TP, RBMY2UP, RBMY2XP, RBMY2YP, RBMY3AP, RCC2P2,
RP1-66C13.2, RP1-85D24.4, RP11-105L10.1, RP11-108F14.1, RP11-109F19.1, RP11-118E9.1, RP11-145M9.2, RP11-157B13.10, RP11-160K17.1, RP11-17E15.1, RP11-23E10.5, RP11-256K9.1, RP11-324E6.8, RP11-356K22.1, RP11-357E16.1, RP11-373F14.1, RP11-373F14.2, RP11-427G18.1, RP11-441G8.1, RP11-467N20.8, RP11-473E1.1, RP11-483E23.12, RP11-492C2.1, RP11-507A3.1, RP11-536P16.11,
RP11-566H16.1, RP11-576C2.1, RP11-586K12.5, RP5-1174J21.1, RP6-166C19.18, RP6-166C19.23, RPL41P1, RPL41P5, SHROOM2P1, TAF9P1, TAF9P2, ELOCP10, ELOCP11, ELOCP12, ELOCP13, ELOCP14, ELOCP15, ELOCP16, ELOCP17, ELOCP26, ELOCP34, ELOCP35, ELOCP4, ELOCP5, ELOCP6,
ELOCP7, ELOCP8, ELOCP9, TRAPPC2P5, TRAPPC2P7, TRAPPC2P9, TRBD1, TRDD1, TRDD2, TRDD3, TRIM60P10Y, TRIM60P11Y, TRIM60P3Y, TRIM60P5Y, TRIM60P8Y, TRIM60P9Y, TSPY1, TSPY10, TSPY11P, TSPY12P, TSPY13P, TSPY15P, TSPY16P, TSPY17P, TSPY18P,
TSPY19P, TSPY2, TSPY20P, TSPY21P, TSPY22P, TSPY23P, TSPY24P, TSPY25P, TSPY3, TSPY7P, TSPY8, TTTY25P, USP9YP1, USP9YP10, USP9YP11, USP9YP14, USP9YP15, USP9YP16, USP9YP17, USP9YP18, USP9YP19, USP9YP2, USP9YP20, USP9YP22, USP9YP23

Transcription factor: SRY (sex determining region Y)
